trehalose degradation
Homo sapiens, Biocyc, Enrichment Map gene sets

Identifier: PWY0-1182

Genes (5):
GCK HK1 HK2 HK3 TREH
